# PMC12198892-pi-2025-0101-Supplementary-Material.pdf-20-NR1H2_NR1H2

Organism: Homo sapiens
Source: Harmonizome dataset Rummagene Transcription Factor Associations 2026
Set type: transcription factor
Association: gene-transcription factor associations from automated text-mining of biomedical literature
Measurement: association by text-mining

Genes (48):
- PARP1 (poly(ADP-ribose) polymerase 1)
- NRN1 (neuritin 1)
- PCSK9 (proprotein convertase subtilisin/kexin type 9)
- P2RX7 (purinergic receptor P2X 7)
- PCDH11Y (protocadherin 11 Y-linked)
- NTF3 (neurotrophin 3)
- PCSK5 (proprotein convertase subtilisin/kexin type 5)
- NXN (nucleoredoxin)
- PAWR (pro-apoptotic WT1 regulator)
- NRBF2 (nuclear receptor binding factor 2)
- P2RY12 (purinergic receptor P2Y12)
- OGG1 (8-oxoguanine DNA glycosylase)
- OCIAD1 (OCIA domain containing 1)
- PAK2 (p21 (RAC1) activated kinase 2)
- OLR1 (oxidized low density lipoprotein receptor 1)
- PCDH11X (protocadherin 11 X-linked)
- PAX3 (paired box 3)
- PCMT1 (protein-L-isoaspartate (D-aspartate) O-methyltransferase)
- OSBPL6 (oxysterol binding protein like 6)
- P2RY2 (purinergic receptor P2Y2)
- NRG1 (neuregulin 1)
- NR4A2 (nuclear receptor subfamily 4 group A member 2)
- NRIP1 (nuclear receptor interacting protein 1)
- NR4A3 (nuclear receptor subfamily 4 group A member 3)
- NR4A1 (nuclear receptor subfamily 4 group A member 1)
- OSBPL7 (oxysterol binding protein like 7)
- PAK1 (p21 (RAC1) activated kinase 1)
- OAS1 (2'-5'-oligoadenylate synthetase 1)
- P2RX4 (purinergic receptor P2X 4)
- OMA1 (OMA1 zinc metallopeptidase)
- NTRK1 (neurotrophic receptor tyrosine kinase 1)
- NTRK2 (neurotrophic receptor tyrosine kinase 2)
- P2RX2 (purinergic receptor P2X 2)
- ORAI2 (ORAI calcium release-activated calcium modulator 2)
- PARVB (parvin beta)
- OPA1 (OPA1 mitochondrial dynamin like GTPase)
- PCK1 (phosphoenolpyruvate carboxykinase 1)
- NUCB1 (nucleobindin 1)
- NRXN3 (neurexin 3)
- PCSK1N (proprotein convertase subtilisin/kexin type 1 inhibitor)
- NRGN (neurogranin)
- OXT (oxytocin/neurophysin I prepropeptide)
- NUDT1 (nudix hydrolase 1)
- PADI4 (peptidyl arginine deiminase 4)
- NTS (neurotensin)
- OPRD1 (opioid receptor delta 1)
- OGDH (oxoglutarate dehydrogenase)
- PAX2 (paired box 2)

Study: PMC12198892
